Organism: Homo sapiens
Source: ChEA3, Enrichr query co-occurrence library
Content: the 300 genes that most often appear with the factor in gene lists submitted for enrichment analysis

Co-occurring genes (298):
NCOA3, PKN1, PXDN, HOOK2, BHLHE40, ITM2C, MRPL41, GDF15, SSBP4, MRPS12, DDR2, JUNB, LRIG1, PRKCSH, NDUFS7, DNPEP, EGR1, HSPB1, DDOST, NAPSA, SCAND1, PPDPF, FASN, CELSR1, ATP5F1D,
JUND, UBALD1, PIGQ, CIC, DDIT4, CSTB, NCOR2, PLEC, HHAT, ID3, CTDSP2, ZNF628, ANTKMT, MLF2, S100A9, TRAF3, MRPS7, CIRBP, FKBP8, MRTFA, FSCN1, GNB2, GPX4, MIDN, TCF7L1,
ARHGDIA, GC, HCFC1R1, TTYH3, TMEM160, PTMS, IER2, CKB, SMIM29, ACTB, FOS, ID1, LGALS1, PGLS, MIB2, EPN1, NDUFS8, TIMM13, HYAL1, RPS15, JOSD2, ZFPM1, HAGHL, HMGA1, PRR12,
REXO1, PRNP, TLE5, RNASE12, CROCC, LTBP4, NFIC, FANCA, CACNA1A, AGRN, GAA, ABCB1, MED16, NDUFA11, GPR137, RNF126, TNRC18, DUS3L, ZNF428, PDLIM7, RAB43, TGFB1, SLC75A1, NDUFB7, SF3A2,
CCDC85B, NPDC1, KMT5C, FASTK, CRIP2, ABHD17A, NR4A1, CDKN1A, PDPK1, RARA, HOOK1, SBNO2, MBD3, ID2, PLPPR3, H2AX, NR5A1, APRT, CTXN1, ZBTB7A, FBRSL1, MELTF, BCL3, IRF2BP1, SCAF1,
AHDC1, SREBF1, MPND, TPGS1, MAP1S, PTP4A3, H1-10, DCAF15, PTPRS, GNAI2, GIPC1, DPP7, POLR1G, APOE, PKM, DUSP12, LRFN4, PTOV1, ZFP36L1, JUN, CORO1B, DGKZ, MAP2K2, TLE2, RABAC1,
IER5L, SPHK2, RAVER1, NCLN, LY6E, BTBD2, MARCKSL1, DOHH, MCRIP1, PCBP4, GADD45B, RNASEH1P1, SIRT6, ASPSCR1, NUBP2, SH3BGRL3, EEF2, CCND3, GSE1, CTSD, FBXW5, ZDHHC12, COPE, PALM, DDAH2,
FAAP20, GAPDH, ACTG1, ALKBH7, TINAGL1, TMEM259, PGAP3, PFN1, NR1D1, ROGDI, AURKAIP1, TRABD, SH3GLB2, MDK, YIF1B, LIMD2, AMDHD2, NEURL1, FTH1, ETF1, MRPL4, GADD45G, ZDHHC8, ATP6V0C, RHOT2,
ZNRD2, PLXNB2, TMUB1, LMNA, NR1H2, KLF2, ARHGAP45, STK11, ZNF205, STUB1, INF2, RPLP2, ARMC5, RFX1, GAMT, DOT1L, KHSRP, ALDOA, CCND1, CCDC124, RHOB, HSP90AA1, SIPA1, TSC22D4, HRAS,
SGK1, GAS2L1, NOP53, POLR2E, SRCAP, NME3, FOXP4, ZBTB45, RABEP2, DPYSL2, ULK1, S100A6, BCAR1, AURKB, GPAA1, ISYNA1, TRIM8, PIM3, BBC3, POLR1B, TSPAN4, SGTA, PIP5K1C, CEP131, HDAC5,
TELO2, TUBB2A, STMN1, HMOX1, HMG20B, ZFTRAF1, TSPO, ELOB, SLC29A1, ZNHIT2, WDR24, EEF1A2, EFHD2, WDR18, RPL10A, PTBP1, NPPC, BCL9L, PITRM1, MNT, CEBPB, UBE2S, UBE2Z, PFKL, GRN,
IGSF8, CHD6, PNKP, GRINA, GSN, ZFP36, TECR, TCIRG1, LFNG, CXXC5, KDM6B, MAP1LC3A, ATP5IF1, SHKBP1, HPCAL1, TSC22D1, UBXN6, LTBP2, KLF16, ARHGAP33, BAX, IRF7, MRPL13

Transcription factor: ZNF414 (zinc finger protein 414)
